Set: cysteine biosynthetic process from serine (GO:0006535)
Species: Caenorhabditis elegans
Database: WormEnrichr library Coexpression Predicted GO Biological Process 2018
Set type: genes predicted for the term from their co-expression with genes already linked to it

Genes (200):
abt-1, abt-5, acdh-8, acl-13, aldo-1, alg-3, alg-4, aman-3, ant-1.3, ant-1.4, asg-2, B0207.7, B0218.5, B0524.2, bre-1, C02G6.2, C05C12.1, C06A8.6, C08F8.6, C09D4.3, C10G11.8, C14A4.13, C14C10.1, C18H7.4, C25A8.5,
C27A7.5, C27D6.11, C27D8.1, C28A5.6, C28F5.4, C31H2.4, C33F10.12, C34B2.3, C35E7.10, C49C8.1, C50F4.10, C55B7.10, C55C3.4, C56G2.5, catp-4, cdc-25.4, clp-3, clp-6, cnnm-5, cpb-2, cth-2, ctl-1, cyc-2.2, cyn-2, D2024.1,
D2045.5, daf-22, dao-3, dhhc-12, dpyd-1, elo-7, elo-8, F21F3.2, F22B3.8, F22B8.7, F23C8.7, F23C8.8, F25F2.1, F26A1.3, F26A1.4, F26E4.5, F32B4.2, F33D11.7, F35C11.3, F36H12.9, F37A4.5, F38E1.3, F41G3.5, F53C3.1, F56F4.3,
F57B9.8, F59A3.8, F59A6.4, fer-1, fis-1, fog-3, frk-1, ftn-2, gcy-12, gcy-2, glo-4, gskl-2, gsp-3, gsp-4, gst-10, gst-42, H05L14.1, hecw-1, his-70, hpd-1, K06H7.8, K07A3.3, K09B11.5, K09E4.1, K11C4.1,
kin-21, kin-24, kin-26, kin-5, kmo-2, M05D6.1, M7.7, marc-1, marc-2, mib-1, mps-3, msp-38, msp-77, ncr-2, nhx-8, nkb-2, oatr-1, pck-3, phy-2, R102.4, R10D12.10, R11E3.1, R13H9.6, rnh-1.1, rpn-6.2,
scrm-5, scrm-6, scrm-7, scrm-8, slc-17.5, snf-10, snf-2, snf-5, snf-7, snf-9, spe-10, spe-12, spe-15, spe-17, spe-19, spe-21, spe-4, spe-41, spe-55, spe-6, spe-8, sulp-6, T05A7.6, T05C12.1, T05F1.8,
T06C10.3, T09B4.7, T11F8.4, T15B12.2, T19D12.5, T21G5.1, T25B9.4, T25B9.5, tag-191, tag-314, tag-344, ttbk-2.1, ttbk-2.2, ttbk-8.1, ttbk-8.2, twk-37, uggt-2, W01B6.5, W02B12.12, W03A5.1, W03G9.5, W06F12.3, wht-4, wht-5, wht-6,
wht-8, Y106G6D.4, Y106G6E.1, Y116A8C.24, Y38F2AR.12, Y38H8A.4, Y39G8C.2, Y43C5B.2, Y47G6A.13, Y52D5A.2, Y65B4A.9, Y69E1A.3, Y69F12A.1, Y71F9AL.2, Y92H12A.2, ZC581.2, ZC581.7, ZK354.2, ZK354.6, ZK507.1, ZK507.3, ZK622.1, ZK666.8, ZK945.8, ZK970.8
